Organism: Macaca mulatta
Source: Gene Ontology annotations
Aspect: biological process
Evidence codes: IEA electronic annotation

Genes annotated directly (1):
- LHCGR (luteinizing hormone/choriogonadotropin receptor): involved in, IEA

Further genes annotated to more specific terms (10):
EDN1, EDNRA, FSHR, NOTCH1, NPR2, NSMF, PAX8, SLC5A5, TGFBR3, WT1

GO term: response to gonadotropin
Any process that results in a change in state or activity of a cell or an organism (in terms of movement, secretion, enzyme production, gene expression, etc.) as a result of a gonadotropin stimulus.
Identifier: GO:0034698
Synonyms: response to gonadotropin stimulus
Parent terms: is a response to hormone
Child terms with annotated genes: response to follicle-stimulating hormone (5); response to luteinizing hormone (5); response to human chorionic gonadotropin (2); cellular response to gonadotropin stimulus (9)
